# XMD-12

Organism: Homo sapiens
Source: KEA3, KinomeScan library
Content: kinases bound by a drug in KINOMEscan assays

Kinases bound (59):
ABL1 ABL2 ACVR2B AMPK AURKA AURKB AURKC BLK BMP2K BMPR1B BRSK2 CDK4 CSF1R DCLK1 DCLK2 DSTYK EPHB6 FGR FLT3 FYN GAK HCK JAK1 JAK2 LCK
LRRK2 M3K2 M4K3 MAP3K19 MAP3K3 MAPK7 MATK MKNK1 MKNK2 NTRK2 NUAK1 NUAK2 PAK3 PI42C PIK3CG PLK1 PLK4 RET ROS1 RPS6KA1 SBK1 SBK3 SRC STK26 STK3
TAOK1 TAOK2 TAOK3 TNK1 TNK2 TYK2 ULK1 ULK2 YES1
